Organism: Homo sapiens
Source: Harmonizome dataset GeneRIF Biological Term Annotations
Set type: biological term
Association: gene-biological term associations from literature-supported statements describing functions of genes
Measurement: association by literature curation

Genes (12):
- CA9 (carbonic anhydrase 9)
- CCL18 (C-C motif chemokine ligand 18)
- CTNNB1 (catenin beta 1)
- CXCL1 (C-X-C motif chemokine ligand 1)
- FLCN (folliculin)
- KRAS (KRas proto-oncogene, GTPase)
- LMO1 (LIM domain only 1)
- MMP3 (matrix metallopeptidase 3)
- MSLN (mesothelin)
- SCNN1A (sodium channel epithelial 1 subunit alpha)
- TERT (telomerase reverse transcriptase)
- WFDC2 (WAP four-disulfide core domain 2)

Gene list: masses
